Gene set: cystic fibrosis; pseudomonas infections
Species: Homo sapiens
Database: Harmonizome dataset GAD Gene-Disease Associations
Description: disease cluster belonging to disease group other (Genetic Association Database)
Set type: disease
Association: gene-disease associations curated from genetic association studies
Measurement: genetic association by data aggregation from genome-wide association and other genetic association studies

Genes (12):
ABO, CFTR, DEFB1, FUT2, FUT3, GSTM1, GSTP1, GSTT1, IL10, MBL2, TGFB1, TNF
